HEART (BULK TISSUE)
Homo sapiens, Enrichr library ARCHS4 Tissues

Set type: genes most highly and specifically expressed in a cell line or tissue across uniformly processed public RNA-seq samples
Resource: http://amp.pharm.mssm.edu/archs4

Genes (2313):
A2M A4GALT ABCA10 ABCA6 ABCA8 ABCA9 ABCB10P4 ABCB4 ABCD2 ABCG4 ABI3BP ABLIM1 ABLIM2 ABLIM3 ABRA ABTB2 ACADS ACE2 ACER2 ACKR1 ACKR3 ACKR4 ACKR5 ACOT2 ACOT6
ACOX2 ACR ACSM1 ACSM4 ACSM5 ACSS3 ACTA1 ACTA2 ACTC1 ACTN2 ACVRL1 ADAM11 ADAM18 ADAM1B ADAM20 ADAM20P1 ADAM21 ADAM23 ADAM33 ADAMTS1 ADAMTS12 ADAMTS15 ADAMTS19 ADAMTS5 ADAMTS7
ADAMTS8 ADAMTS9 ADAMTSL1 ADAMTSL2 ADAMTSL4 ADAMTSL5 ADCY4 ADCY5 ADCY6 ADCY9 ADCYAP1R1 ADGRA2 ADGRB2 ADGRB3 ADGRD1 ADGRF5 ADGRL2 ADGRL3 ADGRL4 ADH1A ADH1B ADH1C ADHFE1 ADIRF ADORA1
ADPRH ADPRHL1 ADRA1A ADRA1B ADRA2B ADRA2C ADRB1 ADSS1 AEBP1 AFAP1L1 AFAP1L2 AGT AGTR1 AGTR2 AIF1L AIG1P1 AK1 AK3P3 AK3P5 AK4 AK4P1 AKAP1 AKAP6 AKR1C5P AKR1C8
AKR1E2 AKR7A2P1 ALAS2 ALB ALDH1A2 ALDH1A3 ALDH4A1 ALDOC ALPK2 ALPK3 ALS2CL AMD1P3 AMELX AMER1 AMHR2 AMIGO1 AMOTL2 ANGPTL1 ANGPTL2 ANGPTL5 ANGPTL7 ANGPTL8 ANK1 ANK2 ANKRD1
ANKRD18A ANKRD2 ANKRD20A17P ANKRD26P4 ANKRD33B ANKRD34C ANKRD63 ANKRD9 ANO1 ANO2 ANO5 ANOS1 ANTXR1 AOC3 APCDD1 APLN APLNR APOA1 APOB APOBEC2 APOBEC4 APOD APOL5 APOLD1 AQP1
AQP4 AQP7 AQP7P1 AQP7P2 AQP7P4 ARAP3 ARHGAP10 ARHGAP23 ARHGAP24 ARHGAP31 ARHGAP42 ARHGAP6 ARHGEF10L ARHGEF15 ARHGEF17 ARHGEF25 ARHGEF37 ARL5AP3 ART3 ART5 ARVCF ASAP3 ASB10 ASB11 ASB12
ASB14 ASB15 ASB2 ASB5 ASIP ASNSP3 ASPG ASPN ASS1 ASS1P10 ASXL3 ATOH8 ATP1A2 ATP1A3 ATP1B1P1 ATP5MC3 ATP8A2P2 AVPR1A AVPR2 AXIN2 AZGP1 AZGP1P1 B3GALNT1 B3GALT2 B3GLCT
B3GNT9 B3GNTL1P1 B4GALNT1 B4GALNT3 BAG3 BAK1P2 BAMBI BANF1P4 BCAM BCAR1 BCL6B BCO2 BDNF BEND3P3 BGN BICC1 BMP10 BMP2KL BMP4 BMP5 BMP7 BMPR1AP1 BMS1P22 BMS1P3 BMS1P7
BMX BNIP3P30 BNIP3P40 BNIP3P42 BPIFB9P BRINP3 BRIX1P1 BSNDP2 BTBD18 BTNL9 BUD13P1 C1GALT1C1L C1QA C1QB C1QC C1QL1 C1QTNF1 C1QTNF5 C1QTNF7 C1QTNF9 C1QTNF9B C1R C2CD4B C3 C4A
C4B C4BPAP2 C4B_2 C6 C7 CA3 CA4 CA8 CAB39L CACNA1C CACNA1H CACNA2D1 CACNA2D3 CACNB2 CACYBPP1 CALCRL CAMK2A CAMK2B CAND2 CAP2 CAPN14 CAPN3 CAPN9 CARD10 CARNS1
CASKIN2 CASP12 CASQ1 CASQ2 CASZ1 CATSPERT CAV1 CAV2 CAV3 CAVIN2 CAVIN3 CAVIN4 CBLN1 CBX3P4 CBX7 CCDC121 CCDC141 CCDC150P1 CCDC179 CCDC183 CCDC190 CCDC197 CCDC3 CCDC54 CCDC63
CCDC68 CCDC8 CCDC85A CCDC89 CCL11 CCL14 CCL2 CCL21 CCL27 CCM2L CCN1 CCN2 CCN3 CCN4 CCNB2P1 CCND1 CCNL1 CD163L1 CD248 CD274 CD300LG CD34 CD36 CD5L CD93
CDC42BPB CDC42EP4 CDC42EP5 CDH13 CDH19 CDH2 CDH5 CDK18 CDR1 CEACAMP5 CEL CES1 CFAP161 CFAP58 CFAP61 CFAP77 CFH CFL1P3 CGNL1 CHADL CHCHD10 CHKB-CPT1B CHPF CHRD CHRDL2
CHRM2 CHST1 CHST3 CHSY3 CIB2 CIDEA CIDEC CILP CIMAP3 CITED4 CKM CKMT2 CLCN4 CLCNKA CLCNKB CLCP1 CLDN20 CLDN5 CLEC14A CLEC3B CLEC4F CLEC4GP1 CLGN CLIC5 CLIC6
CLSTN2 CLTCL1 CLUH CLUHP6 CMA1 CMKLR1 CMTM5 CMYA5 CNN1 CNN2P3 CNNM4 CNTFR CNTN3 CNTNAP3P1 CNTNAP3P2 COBL COL10A1 COL11A2 COL12A1 COL14A1 COL15A1 COL16A1 COL18A1 COL1A1 COL1A2
COL21A1 COL23A1 COL25A1 COL3A1 COL4A1 COL4A2 COL4A3 COL4A4 COL4A5 COL4A6 COL5A1 COL5A2 COL5A3 COL6A1 COL6A2 COL6A6 COL7A1 COLEC10 COLEC11 COLGALT2 COLQ COPZ2 COQ10A COQ9 CORIN
CORO2B CORO6 COX4I2 COX5BP2 COX6A2 COX6B1P4 COX6CP10 COX7A1 COXFA4L2 CPED1 CPLX3 CPNE4 CPNE5 CPT1B CPTP CPVL CPXM2 CRACDL CRACR2B CRAT CRHR2 CRIP2 CRIP3 CRTAC1 CRYAB
CRYBG3 CRYM CSDC2 CSGALNACT1 CSNK1A1P1 CSPG4 CSPG4P10 CSPG4P11 CSPG4P13 CSRP3 CT62 CTAGE3P CTBP2P8 CTF1 CTF2P CTNNA3 CTNND2 CTSF CTSLP1 CTXND1 CUEDC1 CXCL12 CXXC1P1 CYCSP24 CYCSP38
CYCSP4 CYCSP40 CYGB CYP1B1 CYP26B1 CYP2G1P CYP2J2 CYP39A1 CYP4B1 CYP4F12 CYP4F24P CYP4F25P CYP4F60P CYP4X1 CYP4Z1 CYP4Z2P CYP51A1P3 CYP7B1 CYS1 CYSLTR2 CYTH3 CYYR1 DAAM2 DAB1 DAB2IP
DACT2 DAPK3 DBNDD2 DCHS1 DCLK2 DCLK3 DCN DCUN1D2 DDI1 DDO DDTP1 DDX3P1 DEFA1 DEFB109B DEFB124 DES DEXI DGKG DGKI DHH DHRS7C DIO2 DIP2C DIP2C-AS1 DIPK1C
DIRAS1 DIRAS3 DIRC3 DKK2 DKK3 DLG2 DLK1 DLL4 DMD DMPK DMTN DNAAF3 DNAJA4 DNAJB5 DNAJC5G DNM1P51 DOCK6 DOCK9 DOK5 DOK7 DPAGT1 DPF3 DPP3P2 DPPA2P1 DPPA2P4
DPT DPY19L1P2 DPY19L2 DPY19L2P1 DPY19L2P3 DPY19L2P4 DPYSL4 DRC11L DRC4 DSC1 DSCAML1 DSG1 DSP DTNA DUSP13B DUSP15 DUSP26 DUSP29 DUSP8 DUTP7 DUX4L27 DYNC1I1 DYNLT5 DYRK3 DYSF
DZIP1L E2F8 EBF1 EBF2 EBF3 EBF4 ECHDC3 ECM1 ECM2 ECSCR ECSIT EDA EDDM3A EDDM3B EDDM3CP EDN1 EDN2 EDNRA EDNRB EEF1A2 EEF1DP3 EFCC1 EFEMP1 EFEMP2 EFHC2
EFHD1 EFNA1 EFNB1 EFNB2 EFS EGF EGFL7 EGFLAM EGFR EGLN3 EHD3 EIF1P1 EIF3KP1 EIF4E2P1 ELFN1 ELN ELOA2 ELOA3P ELOBP4 ELOVL2 EMCN EMILIN1 EMILIN3 EMP1 ENAM
ENDOG ENDOU ENG ENO3 ENPEP ENTPD2 ENTREP1 EPAS1 EPDR1 EPHA2 EPHA3 EPHA7 EPM2A EPN3 ERBB4 ERG ERICH3 ERICH4 ERICH5 ESAM ESR1 ESRRA ESRRB ESRRG ETNPPL
ETV1 EVA1C EXOC3L1 EXOC6B EXTL1 EYA2 EYA4 F10 F13A1 F5 F8 FABP3 FABP4 FABP5P5 FAIM2 FAM110B FAM131C FAM13C FAM151A FAM162B FAM167B FAM180A FAM186B FAM187B2P FAM20A
FAM216B FAM222A FAM228A FAM43A FAM43B FAM47E-STBD1 FAM50B FAM78A FAM81A FAM81B FAT1 FAT4 FATE1 FBLN1 FBLN2 FBLN5 FBN1 FBN2 FBXL22 FBXL7 FBXO32 FBXO40 FCF1P3 FCF1P5 FCF1P7
FCGR2A FCN3 FDX1P2 FER1L6 FGD5 FGF1 FGF10 FGF12 FGF14 FGF18 FGF7 FGF9 FHIP1A FHL1 FHL2 FHL5 FHOD3 FIBIN FIGN FILIP1 FILIP1L FITM1 FITM2 FLG FLNC
FLT1 FLT4 FMO2 FMOD FNDC1 FNDC5 FOLR2 FOXC1 FOXC2 FOXD3 FOXI2 FOXL1 FOXO4 FOXO6 FOXS1 FPGT-TNNI3K FRAS1 FREM1 FRG2KP FRMD3 FRMD5 FRMPD4 FRZB FSCN1P1 FSD2
FSHR FSTL1 FSTL3 FTH1P19 FTH1P24 FXYD1 FYCO1 FZD1 FZD4 FZD8 G0S2 GAB1 GABARAPL1 GABRA4 GABRB1 GABRE GADD45G GALNT15 GALNT16 GALNT17 GALNT18 GAPDHP33 GAPDHP59 GAREM1 GARIN1A
GARNL3 GAS1 GAS2 GAS6 GASK1B GATA4 GATA5 GATA6 GBX1 GCNT2P1 GCOM1 GDF2 GDF7 GEM GFPT2 GFRA1 GFRA3 GGTA1P GGTA2P GGTLC4P GIMAP4 GIMAP5 GIMAP6 GIMAP8 GIPC2
GIPC3 GJA1 GJA3 GJA4 GJA5 GJA6P GLDN GLIS2 GLP1R GLP2R GLRB GLT8D2 GLUD2 GMNC GMPR GNA14 GNB3 GNG11 GNL2P1 GOLGA2P7 GOLGA8M GOT1 GPAT2 GPAT3 GPC1
GPC3 GPD1 GPD1L GPER1 GPIHBP1 GPR135 GPR146 GPR17 GPR20 GPR22 GPR4 GPR52 GPR79P GPRASP2 GPRC5B GPX3 GRB14 GREB1L GRIFIN GRIN2A GRIP2 GRK1 GRK5 GRM1 GRM8
GSG1L GSTM3P2 GSTT2B GTF2A1L GTF2F2P1 GUCA1C GUCY1A1 GUCY1A2 GXYLT1P4 GXYLT1P6 GXYLT2 GYS1 GYS2 H1-9P H2BC21 H3C6 H4C4 HABP2 HACD1 HAND1 HAND2 HAPLN1 HAPLN2 HBA1 HBA2
HBB HBEGF HCG22 HCG9P5 HCN2 HCN4 HCRTR1 HDAC11 HDAC1P1 HDAC1P2 HECW2 HEG1 HEPH HES4 HES7 HEY1 HEY2 HEYL HFM1 HGF HHATL HIC1 HIGD1B HINT3 HJV
HLF HMCN1 HMCN2 HMGB1P41 HMGB3P10 HMGB3P14 HMGB3P7 HMGB3P9 HMGCLL1 HMGCS2 HMGN1P12 HMGN1P2 HMGN2P15 HMGN2P19 HMGN2P28 HMGN2P35 HMGN2P38 HNRNPA3P9 HNRNPCP7 HNRNPDLP4 HNRNPLP2 HOMER1 HPR HRC HRCT1
HRNR HSD11B1 HSD17B3 HSD3BP4 HSD3BP5 HSDL2 HSPA12A HSPA12B HSPB2 HSPB3 HSPB6 HSPB7 HSPB8 HSPD1P11 HSPE1P11 HSPE1P19 HSPE1P21 HSPG2 HTR2B HTR4 HTRA1 HTRA3 HYAL1 HYAL2 HYDIN2
ID1 IDI2 IFITM4P IFNA20P IFT70A IGF1 IGF2 IGFBP3 IGFBP4 IGFBP5 IGFBP6 IGKV1OR9-2 IGSF10 IGSF3 IGSF5 IGSF9B IL11RA IL1R1 IL1RAPL1 IL20RA IL25 IL33 IL33R IL34 IL5
ILF2P1 IMMP1LP1 IMPDH1P6 IMPG1 INHA INHBB INHCAP INMT-MINDY4 INPP5A INPP5J INSRR IP6K3 IQCJ IRAG1 IRF5P1 IRF6 IRX3 IRX4 IRX5 IRX6 ISLR ISM1 ISOC1 ITGA7 ITGA8
ITGA9 ITGB1BP2 ITGB3 ITGB6 ITIH3 ITLN1 ITPRIP JAG1 JAG2 JAKMIP3 JCAD JPH1 JPH2 KALRN KANK2 KANK3 KANK4 KARS1P2 KAZALD1 KBTBD12 KBTBD13 KCNA4 KCNA5 KCND3 KCNH2
KCNIP2 KCNIP3 KCNJ11 KCNJ12 KCNJ4 KCNJ8 KCNK1 KCNK13 KCNMB2 KCNN2 KCNQ1 KCNQ4 KCNS3 KCTD9P1 KCTD9P4 KDM4E KDR KIAA1217 KIAA1755 KIF25 KIF26A KIF26B KIF28P KIF7 KIRREL1
KITLG KL KLF15 KLF2 KLF9 KLHDC8B KLHL13 KLHL3 KLHL30 KLHL31 KLHL34 KLHL38 KLHL4 KLHL40 KLHL41 KLK14 KNOP1P2 KRABD3 KRT18P5 KRT18P57 KRT18P60 KRT89P KRT8P1 KRT8P23 KRT8P24
KRT8P44 KRT8P46 KRT8P50 KRTAP5-1 KY LAMA2 LAMA3 LAMA4 LAMA5 LAMB1 LAMB2 LAMC1 LAMTOR5P1 LARGE1 LARP4P LARP6 LCN10 LCN1P1 LCN6 LCNL1 LDB2 LDB3 LDHAL6B LDHAL6EP LDHAL6FP
LDHD LDLRAD2 LEFTY2 LETM1P2 LGI2 LGI4 LGR4 LGR6 LHCGR LHFPL6 LHX6 LIFR LIMCH1 LIMS2 LIMS4 LIN7A LIN9 LINC00328-2P LINGO4 LMAN1L LMO7 LMOD1 LMOD2 LMOD3 LNP1
LNX1 LOC102723475 LOXHD1 LOXL1 LPAR3 LPL LRIG1 LRIG3 LRP4 LRP5 LRRC10 LRRC14B LRRC17 LRRC2 LRRC20 LRRC32 LRRC37A15P LRRC38 LRRC39 LRRC52 LRRC53 LRRC66 LRRC73 LRRC74A LRRC77P
LRRN4 LRRTM3 LRTM3 LSMEM2 LTBP1 LTBP4 LTF LTV1P1 LUM LVRN LYNX1 LYVE1 MACROD1 MAEL MAFK MAMDC2 MAN1A2P1 MAOA MAOB MAP3K6 MAPK4 MAPK6P3 MAPRE3 MARCHF11 MARCHF3
MARK1 MARK2P8 MARK3P1 MASP1 MAST2 MATN2 MB MBL1P MCAM MCC MCF2L MDFI ME1 ME3 MECOM MED28P8 MEDAG MEI4 MEIS2 MEIS3P1 MEIS3P2 MEOX1 MEOX2 MERTK MESTP1
METTL21AP1 METTL24 MFAP1P1 MFAP4 MFAP5 MFGE8 MFN2 MGP MID2 MIOXP1 MIPEP MIPEPP1 MIR1199 MITF MKRN5P MLF1 MLIP MLYCD MMP15 MMP2 MMP23A MMP23B MMRN1 MMRN2 MOCS1
MOGAT1 MOXD1 MPP2 MPP3 MPZ MPZL2 MRAS MRC1 MRC2 MRGPRF MROH2B MROH5 MROH7-TTC4 MRPL35P2 MRPS36P4 MRPS6P2 MS4A4A MSH4 MSRB2 MSRB3 MT-TP MT1A MT1HL1 MT1L MTAPP1
MTARC2 MTATP6P15 MTATP6P16 MTATP6P19 MTCO1P28 MTCO1P46 MTCO2P16 MTCO3P39 MTND1P11 MTND1P8 MTND2P23 MTND3P22 MTND4LP13 MTND4P14 MTND4P23 MTND5P14 MTND5P16 MTND6P5 MTRNR2L2 MTRNR2L5 MTSS2 MTUS1 MTUS2 MUC22 MUC3A
MUSK MUSTN1 MXRA5 MXRA8 MYADML2 MYBPC1 MYBPC3 MYBPHL MYCT1 MYH1 MYH13 MYH14 MYH4 MYH6 MYH7 MYH7B MYH8 MYL2 MYL3 MYL4 MYL7 MYL9 MYLK3 MYO16 MYO18B
MYO1H MYO7B MYOC MYOCD MYOM1 MYOM2 MYOM3 MYOT MYOZ1 MYOZ2 MYPN MYRFL MYRIP MYZAP NACAD NALF2 NANOGP5 NAV2 NCAM1 NCAM2 NCKAP5 NDNF NDRG2 NDRG4 NDUFA3P1
NDUFA3P2 NDUFAF4P3 NDUFAF4P4 NDUFB10P2 NDUFB4P6 NDUFB5P1 NEBL NECAB3 NECAP1P2 NEK10 NEK7 NES NEURL1B NEURL2 NEURL4 NEXN NFATC4 NFIX NGF NGFR NHERF2 NIBAN1 NID1 NID2 NIP7P3
NIPSNAP3B NKAPL NKD2 NKX2-5 NLGN1 NLRX1 NMNAT3 NMRK2 NOD1 NOS3 NOSTRIN NOTCH3 NPAS2 NPHP3-ACAD11 NPM1P14 NPNT NPPA NPPB NPPC NPR1 NPR2 NPR3 NPY5R NPY6RP NR0B2
NR2F2 NR3C2 NR4A3 NRAP NRARP NRG2 NRK NRN1 NRTN NT5C1A NT5C1B NTF3 NTMT2 NTN1 NTRK1 NTRK2 NUAK1 NUDT19P5 NUDT4B NUDT4P2 NUDT7 NUDT8 NUP210P3 NUTM2D NXPH3
NYNRIN OBSCN OBSL1 ODAD2P1 OFD1P17 OFD1P6Y OGDH OGDHL OGN OIT3 OLFML1 OLFML2A OLFML3 OMD OPLAH OPN4 OPN5 OR10AB1P OR13E1P OR2K2 OR2S1P OR2S2 OR51E1 OR52B5P OR52B6
OR52H2P OR52V1P OR5BK1P OR5BT1P OR5K2 OR7E128P OR7E13P OR7E2P OR7E47P OR8T1P OSR1 OSTN OTOGL OXCT1 OXCT2P1 P2RX3 P2RY1 P2RY2 PABPC4L PABPC5 PACRG PACSIN1 PACSIN3 PAIP2B PALD1
PALLD PALM2AKAP2 PALMD PAMR1 PAPOLB PAPPA PAQR9 PARD3 PARD3B PARM1 PCBP4 PCDH1 PCDH12 PCDH17 PCDH18 PCDH20 PCDH7 PCDHB10 PCDHB12 PCDHB14 PCDHB15 PCDHB18P PCDHB3 PCDHB4 PCDHB5
PCDHB6 PCDHB7 PCDHB8 PCDHGA11 PCDHGA12 PCDHGA2 PCDHGA3 PCDHGA4 PCDHGA5 PCDHGA7 PCDHGA9 PCDHGB1 PCDHGB2 PCDHGB3 PCDHGB4 PCDHGB5 PCDHGB7 PCDHGB8P PCDHGB9P PCDHGC4 PCDHGC5 PCOLCE PCOLCE2 PDC PDCD6IPP1
PDCL3P5 PDE10A PDE1A PDE1C PDE2A PDE3A PDE7B PDGFB PDGFD PDGFRA PDGFRB PDGFRL PDHA1P1 PDK2 PDK4 PDLIM1 PDLIM1P4 PDLIM3 PDSS1P1 PDZD2 PDZRN3 PEAR1 PEBP4 PEG3 PERM1
PERP PES1P2 PFKM PFN4 PGAM2 PGAP4 PGBD4P3 PGM1 PGM5 PGPEP1L PGR PHB1P12 PHB1P13 PHB1P2 PHKA1 PHLDB2 PI15 PI16 PIP5K1B PITPNM2 PITX3 PKD1L1 PKDCC PKDREJ PKHD1L1
PKIA PKMP3 PKN3 PKP2 PLA1A PLA2G2A PLA2G5 PLAAT1 PLAAT5 PLAC9 PLBD1 PLCB4 PLCL1 PLCL2 PLCXD3 PLEKHA4 PLEKHA6 PLEKHA7 PLEKHG1 PLEKHG5 PLIN1 PLIN4 PLK2 PLN PLP1
PLPP1 PLPP3 PLPP7 PLSCR4 PLVAP PLXNA2 PLXNA4 PM20D1 PMP22 PNCK PNMT PODN PODXL POF1B POGLUT2P1 POLR2KP1 POPDC1 POPDC2 POPDC3 POSTN PPARGC1A PPFIA4 PPIC PPIHP1 PPM1J
PPP1R12B PPP1R12C PPP1R13B PPP1R14A PPP1R14C PPP1R1A PPP1R1C PPP1R26 PPP1R3A PPP1R3C PPP1R3D PPP1R3F PPP1R3G PPP1R8P1 PPP2R3A PRADC1 PRCD PRDM11 PRDM16 PRDM6 PRDX2P3 PRDX3P4 PRELID1P3 PRG4 PRH2
PRICKLE1 PRICKLE2 PRIMA1 PRKAA2 PRKG1 PROB1 PROK1 PROS1 PROX1 PRPF38AP2 PRR13P1 PRR16 PRRG1 PRRT4 PRRX1 PRSS35 PRSS42P PRSS44P PRSS45P PRSS46P PRSS48 PRSS50 PRTG PSD3 PSMA2P1
PTCHD3P1 PTCHD3P2 PTGDR PTGDS PTGER3 PTGFRN PTH1R PTN PTP4A3 PTPDC1 PTPN20 PTPN20CP PTPN21 PTPN2P2 PTPN5 PTPRB PTPRG PTPRM PTPRU PVR PWWP2AP1 PWWP3B PXDC1 PXDNL PYGB
PYGM PZP PZP2P QRFPR QRSL1P3 RAB11FIP1P1 RAB11FIP5 RAB28P5 RAB3A RAB3IL1 RAB6B RAB9B RAD51AP2 RAI2 RAMP1 RAMP2 RAMP3 RANBP3L RANP4 RAPGEF3 RAPGEF5 RARB RARRES1 RASD1 RASD2
RASIP1 RASL10B RASL11B RASL12 RASSF9 RAVER2 RBFOX1 RBM17P2 RBM20 RBM22P3 RBM24 RBM38 RBP7 RBPMS RBPMS2 RCAN2 RCOR2 RD3L REC114 REEP1 RELN REM1 REP15 RERGL RETREG1
RGL1 RGN RGS11 RGS5 RGS6 RGS7BP RGS9BP RHAG RHBDF1 RHOBTB1 RHOBTB2 RHOD RHOJ RHOQ RILP RIMKLA RNASE1 RNF133 RNF138P1 RNF148 RNF150 RNF180 RNF207 RNF208 RNGTTP1
RNY4P13 ROBO4 ROPN1 ROPN1B ROR1 ROR2 RORC RPEP1 RPL12P20 RPL12P24 RPL12P30 RPL17P17 RPL18AP2 RPL21P47 RPL23AP32 RPL23AP50 RPL23AP81 RPL31P20 RPL35P6 RPL39P40 RPL3L RPL5P14 RPL7L1P10 RPL7L1P12 RPL7L1P2
RPL7L1P9 RPL7P14 RPL7P3 RPL9P16 RPS20P20 RPS20P31 RPS26P21 RPS29P22 RPS6KA2 RPS6P2 RPSAP22 RPSAP70 RPSAP72 RRAD RRAS RRM2P3 RSL24D1P6 RSU1P3 RTL1 RTL3 RTL8B RTL9 RTN4RL1 RUSC2 RXRG
RYKP1 RYR2 S100A1 S100A11P2 S100A16 S1PR1 SACK1B SAMD4A SAMM50P1 SBF1P1 SBK2 SBK3 SCAND3 SCAND3P1 SCARA3 SCARA5 SCGB1D2 SCGB2B3P SCML2P2 SCN10A SCN2B SCN4A SCN4B SCN5A SCN7A
SCOCP1 SDHCP3 SDK1 SDR9C7 SEC16B SEL1L2 SELE SELENBP1 SELP SEMA3B SEMA3F SEMA3G SEMA5B SEMA6C SEMA6D SEPTIN4 SEPTIN5 SERBP1P6 SERP2 SERPINA3 SERPINA5 SERTAD4 SETP12 SFRP1 SFRP4
SFRP5 SGCA SGCD SGCG SGIP1 SH3BGR SH3D19 SH3RF2 SH3RF3 SH3TC2 SHANK3 SHB SHC2 SHISA3 SHISA4 SHISA6 SHROOM4 SIAE SIGLEC1 SIPA1L2 SIRT4 SIX5 SLC10A6 SLC12A4 SLC12A7
SLC16A12 SLC16A14 SLC16A8 SLC19A2 SLC1A3 SLC1A7 SLC20A2 SLC22A3 SLC22A7 SLC25A12 SLC25A27 SLC25A36P1 SLC25A4 SLC25A6P5 SLC26A10P SLC26A7 SLC26A9 SLC27A6 SLC28A1 SLC29A2 SLC2A12 SLC2A3P2 SLC2A3P4 SLC2A4 SLC30A3
SLC35G3 SLC38A3 SLC38A8 SLC39A14 SLC41A1 SLC44A3 SLC45A2 SLC45A4 SLC4A3 SLC5A1 SLC5A4 SLC5A9 SLC66A1LP SLC6A1 SLC6A10P SLC6A13 SLC6A8 SLC7A2 SLC8A1 SLC9C1 SLC9C2 SLCO1C1 SLCO2A1 SLCO2B1 SLCO5A1
SLITRK6 SLN SMAD6 SMARCD3 SMCO1 SMCO3 SMIM10 SMIM10L2A SMIM10L2B SMIM2 SMIM9 SMO SMOC2 SMPX SMTN SMTNL2 SMYD1 SMYD2 SNAI2 SNCG SNED1 SNRPGP18 SNRPGP3 SNRPGP4 SNTA1
SNX18P10 SNX18P12 SNX18P1Y SNX18P25 SNX18P26 SNX18P3 SNX18P4 SNX18P8 SNX33 SNX7 SOBP SOD3 SORBS1 SORBS2 SORCS1 SOX10 SOX17 SOX18 SOX7 SPAAR SPARCL1 SPATA19 SPATA22 SPATA24 SPATA25
SPATA31F1 SPEG SPESP1 SPHKAP SPINK13 SPINK5 SPINK7 SPMIP6 SPOCK1 SPON1 SPR SPRY1 SPRY2 SPRY4 SPSB4 SPTB SPTBN5 SPX SRL SRPK3 SRPX SRPX2 SSC5D SSPN SSTR5
SSXP10 ST3GAL3 ST3GAL4 ST6GALNAC3 ST6GALNAC4P1 ST8SIA2 STAB1 STAB2 STARD13 STBD1 STC2 STON1-GTF2A1L STOX2 STRN STUM STXBP6 SUGCT SULF1 SUMO2P8 SUSD2 SUSD4 SVEP1 SVIL SVIL2P SYDE1
SYF2P2 SYN1 SYNDIG1 SYNM SYNPO SYNPO2 SYNPO2L SYNPR SYPL2 SYT2 SYT7 SYT9 TACC2 TACR1 TACR2 TAF13P2 TAGLN TAMALIN TANC1 TAS2R13 TAS2R15P TAS2R19 TAS2R20 TAS2R50 TATDN2P3
TBC1D4 TBX18 TBX2 TBX20 TBX22 TBX3 TBX5 TCAF1P1 TCAP TCEA3 TCF15 TCF21 TCF24 TCIM TCP10L TCP11L2 TDRD1 TDRD10 TEAD1 TEAD2 TEAD3 TEAD4 TECRL TECTA TEF
TEK TENM2 TENT5B TESC TEX21P TGFB2 TGFB3 TGFBR2 TGFBR3 TGM2 THAP10 THBD THBS2 THBS4 THEM7P THPO THRSP THSD1 THSD4 THSD7A THSD7B TIE1 TIMM9P1 TIMP3 TIMP4
TINAGL1 TKTL1 TLCD4 TLCD4-RWDD3 TLE2 TLL1 TLN2 TLR4 TLX1 TM4SF1 TM4SF18 TMED10P2 TMEM100 TMEM117 TMEM132C TMEM139 TMEM143 TMEM14EP TMEM176B TMEM178B TMEM200C TMEM204 TMEM252 TMEM26 TMEM38A
TMEM47 TMEM71 TMEM74 TMEM88 TMOD1 TMT1B TMTC1 TNFRSF13B TNFRSF19 TNMD TNN TNNC1 TNNI1 TNNI3 TNNI3K TNNT1 TNNT2 TNNT3 TNRC18P1 TNS1 TNS2 TNXB TOM1L2 TOMM40L TP53INP2
TPM1 TPM2 TPM3P1 TPMTP2 TPPP TPPP2 TPST2P1 TRABD2B TRAK2 TRARG1 TRDN TRHR TRIL TRIM47 TRIM54 TRIM55 TRIM63 TRIP10 TRL-AAG2-3 TRPC1 TRPC3 TRPC4 TSLP TSPAN11 TSPAN12
TSPAN18 TSPAN9 TSPEAR TSPYL6 TSSK1A TSSK1B TTC36 TTLL11 TTN TTYH2 TUB TUBA3D TUBA3E TUBA8 TUBAL3 TUBAP4 TXLNB TXNRD3 TYRO3P TYRP1 UBE2CP3 UBE2L2 UBE2Q2P16 UBE2Q2P6 UBE2QL1
UBE2U UBE2V1P1 UCN UCP1 UGT2B4 UHRF2P1 UNC13B UNC45B UNC5B UNC5C USH2A USP13 USP2 USP28 UTS2R VAT1L VCAM1 VEGFA VEGFC VEGFD VENTXP6 VGLL2 VIP VIPR2 VIT
VN1R107P VN1R108P VN1R67P VN1R80P VN1R85P VN1R93P VPS26BP1 VSIG4 VSTM2L VTN VWA1 VWA8 VWC2 VWF VWFP1 WBP1LP2 WFIKKN2 WFS1 WLS WNK2 WNT11 WNT6 WNT9A WT1 XIRP1
XIRP2 XK XPNPEP2 XPO6P1 YAP1 YBX1P3 YBX2 YIPF7 YY1P1 ZBTB4 ZBTB45P2 ZBTB46 ZBTB47 ZBTB7C ZCCHC24 ZDHHC11 ZDHHC11B ZFP57 ZFPM2 ZFYVE9 ZKSCAN8P1 ZNF112 ZNF132 ZNF204P ZNF219
ZNF229 ZNF300P1 ZNF358 ZNF366 ZNF385B ZNF41 ZNF423 ZNF436 ZNF444P1 ZNF454 ZNF491 ZNF534 ZNF536 ZNF541 ZNF603P ZNF629 ZNF676 ZNF680P1 ZNF697 ZNF704 ZNF710 ZNF727 ZNF728 ZNF750 ZNF75A
ZNF75BP ZNF768 ZNF839P1 ZNF853 ZNF98 ZNRF2P1 ZNRF2P2 ZP3RP ZPBP ZPR1P1 ZSCAN1 ZSCAN23 ZXDA
